Organism: Homo sapiens
Source: ChEA3 tissue library, ovary
Content: genes co-expressed with the factor in samples of this tissue

Co-expressed genes (300):
TNFRSF8, CCND2, RNF24, SATB1, PTPRE, MXD1, DUX4L50, HHIP, TULP4, CUX1, PTGFRN, MIDEAS, RP11-710M11.1, SARM1, SUSD6, GIGYF1, RUBCN, AQP9, LCP1, GAS7, SLIT2, NFATC2, CTC-260F20.3, JAM3, PDGFRA,
FAM110B, TSPYL1, RP11-206L10.2, RP5-827A12.2, CBX6, NISCH, MAMDC4, CFH, ZDHHC8BP, CHST15, PER2, H6PD, SLC7A8, TMEM98, INSR, CTDSP1, FOXO3, SNX27, SOX11, TLE3, PRICKLE4, B3GNT7, TIMP1, PREX1, TRRAP,
TLR4, SPRR2F, BAHCC1, DDR2, SPATC1, PPIAP2, GCA, WASH3P, RP11-90O23.1, PIM1, ALDH1A2, MAML3, RAB33A, MTRNR2L4, KDM4B, FOXN4, ACTG1P10, KLF7, CELF2, SOX4, RP11-267J23.1, CCR1, PPP1R9B, SLC6A10P, LDB1,
RPS6KA2, MAPRE2, SMPD3, AC007000.10, ITGAX, HDAC4, SUMO2P8, PRR13P2, HMBOX1, ZFYVE1, MARF1, ARHGEF40, GLUL, PLPP7, FOXO1B, RNASEK-C17orf49, CHP1, PGPEP1L, CIART, RP11-47G11.2, THEMIS2, SH3BP2, SIGLEC14, PGS1, PTP4A2P2,
RPL23AP71, SSBP2, ARMC9, MAST3, ISYNA1, ATP8B2, SCTR, NR1D1, EME2, RPL32P26, CXCR1, FYCO1, FGR, STXBP2, HIVEP3, AMPD2, BET1L, KLHL31, PKD1P1, CYBC1, YBX2P1, CYTH4, LILRA3, PHKG1, FHIP1B,
IL1R2, RP11-16E23.4, MNDA, ZNF786, FICD, RP11-468E2.4, RUSF1, CD53, CDKN1C, JMJD7-PLA2G4B, CLCN6, TNXB, NFIA, CRB2, DYSF, CCDC8, BCL2A1, SLC11A1, MYO1F, CSF2RB, RP11-777J24.1, PTCH1, HCAR3, IRAG1, NBEAL2,
SLC25A6, MAB21L2, SYS1, ITGB2, MTMR3, FBXL7, GAS1, VMO1, CD248, LILRB3, SLA, DOCK5, DOK3, LONRF2, RP11-713C19.2, DENND4B, SRRM2, CEACAM3, PCIF1, RP11-544M22.13, MEX3A, HBB, SNX18, ARRB2, FAM53B,
AL034550.1, AC008984.7, DUSP2, TWIST1, LLFOS-48D6.2, ITGAM, HLA-E, P2RX1, CRY2, SERPINB9, DTNA, MFAP4, EIF4BP9, NR2F1, CSF3R, RPL21P33, RP11-320P11.1, ISG20, WDR6, SERPING1, PWWP2AP1, SDK2, SH2D3C, RP11-1212A22.1, SDHAP2,
STAB1, RPL23AP61, CMAHP, SERINC5, RPL21P107, TBX2, RP5-1053E7.3, VASH1, RIPOR2, TMEM94, PCOLCE, LAMB2, NOTCH1, ARF4P4, RP11-54I5.1, LTBP4, C1orf56, TET3, DCP1A, RPS16P5, PTK2B, ATG16L2, ADGRG3, PPM1K, DNALI1,
RPSAP52, RBM17P4, SNRPEP2, CFP, IRF2BPL, GDF5, CXCR2, CTD-3088G3.8, RP3-370M22.8, GSE1, CXADRP3, CLEC4D, PKD1P6, STX16-NPEPL1, ADGRA2, CEACAM4, NPY1R, JAK3, RP11-153M7.1, AKNA, DEDD, TNRC18, ETV3, MNT, RPS26P4,
CREBBP, FLT1P1, MAP3K8, MIER2, HGF, PCNPP5, HCK, NCF2, RPL15P3, PHC2, TNFRSF10C, CALB2, RP11-925D8.1, VSIR, KIR3DS1, FMOD, CALCOCO1, SAMSN1, ACTBP8, MED12, EPHB6, ITLN1, LRRC43, MGAT1, DGLUCY,
TIPE2, HCST, LRRN4, ZFHX3, SSPOP, EVA1B, PER1, ZFP36, POM121C, REM2, SLCO3A1, BOC, CYSTM1, PDGFA, CTBP1, MEF2C, NCOA1, PNMA8B, CRTC2, RALGDS, RAPGEF1, SIGLEC18P, CDH23, RP11-671M22.4, RP11-1035H13.3

Transcription factor: ZNF516 (zinc finger protein 516)
